# Prominent supraorbital ridges

Organism: Homo sapiens
Source: DisGeNET, all sources
Class: Finding

Score 0.1 to 0.3 (41):
CAV1, EDA, ERCC4, BPTF, FGF14, FGFR1, FHL1, FLNA, FOS, GRIA3, KCNJ8, NAGLU, OPHN1, PDGFRB, PIK3R1, PITX2, PPARG, RPS6KA3, TAF1, MAP3K7, TCF4, UBE2A, TMEM94, ABCC9, SEC23A,
AGPAT2, PHF8, BSCL2, RBMX, HDAC8, CHD8, ZSWIM6, NSD1, FBXO31, LAS1L, PHF6, SHANK3, SP7, FREM1, ARX, CAVIN1

UMLS: C1842060
